Structure: long single cone cell
Species: Danio rerio
Database: Alliance of Genome Resources curated wild-type expression
Description: Retinal cone cell with a long outer segment.  The long single cone cells are sensitive to blue light and are flanked by the long double cone cells.
Identifier: ZFA:0005947
Synonyms: blue-sensitive cone cell
Parent terms: is a retinal cone cell
Aspect: zebrafish anatomy

Genes expressed here (11):
- arr3b (arrestin 3b, retinal (X-arrestin)): (Adult, immunohistochemistry) PMID:33385424
- foxq2 (forkhead box Q2): (Adult, RT-PCR) PMID:34613771; (Adult, RNA in situ) PMID:34613771
- gnat2 (G protein subunit alpha transducin 2): (Adult, RT-PCR) PMID:34613771
- grk7a (G protein-coupled receptor kinase 7a): (Adult, immunohistochemistry) PMID:33385424
- grk7b (G protein-coupled receptor kinase 7b): (Adult, immunohistochemistry) PMID:33385424
- grm6a (glutamate metabotropic receptor 6a): (Adult, immunohistochemistry) PMID:39475940
- grm6b (glutamate metabotropic receptor 6b): (Adult, RNA in situ) PMID:39475940
- opn1sw2 (opsin 1 (cone pigments), short-wave-sensitive 2): (Larval:Day 5, RT-PCR) PMID:34613771; (Larval:Day 5, RNA in situ) PMID:34613771; 3 more
- six6b (SIX homeobox 6b): (Adult, RT-PCR) PMID:34613771
- six7 (SIX homeobox 7): (Adult, RT-PCR) PMID:34613771
- tbx2b (T-box transcription factor 2b): (Adult, RT-PCR) PMID:34613771
